# regulation of extracellular exosome assembly

Organism: Canis lupus familiaris
Source: Gene Ontology annotations
Aspect: biological process
Evidence codes: IEA electronic annotation

Any process that modulates the frequency, rate or extent of extracellular vesicular exosome assembly.

Genes annotated directly (2):
- TSG101 (tumor susceptibility 101): involved in, IEA
- STAM (signal transducing adaptor molecule): involved in, IEA

Further genes annotated to more specific terms (2):
- SDC1 (syndecan 1)
- SDC4 (syndecan 4)

Identifier: GO:1903551
Synonyms: regulation of extracellular vesicular exosome assembly
Parent terms: is a regulation of organelle assembly
Regulates: regulates extracellular exosome assembly
Child terms with annotated genes: positive regulation of extracellular exosome assembly (2)
